# Glycogen storage disease due to acid maltase deficiency, infantile onset

Organism: Homo sapiens
Source: Orphanet rare diseases and associated genes

Glycogen storage disease due to acid maltase deficiency, infantile onset is the most severe form of glycogen storage disease due to acid maltase deficiency, characterized by cardiomegaly with respiratory distress, muscle weakness and feeding difficulties. It is often fatal.

Associated genes (1):
- GAA (alpha glucosidase): disease-causing germline mutation(s)

Identifier: ORPHA:308552
Parent terms: is a Glycogen storage disease due to acid maltase deficiency
